microRNA set: ZNF507
Species: Homo sapiens
Database: miEAA, NPInter mature

microRNAs (39):
hsa-miR-6835-3p hsa-miR-373-3p hsa-miR-1301-3p hsa-miR-224-3p hsa-miR-532-3p hsa-miR-486-3p hsa-miR-1276 hsa-miR-196a-3p hsa-miR-944 hsa-miR-578 hsa-miR-548p hsa-miR-877-3p hsa-miR-485-3p hsa-miR-93-3p hsa-miR-548c-3p hsa-miR-16-1-3p hsa-miR-377-3p hsa-miR-616-3p hsa-miR-526b-3p hsa-miR-590-3p hsa-miR-320b hsa-miR-582-3p hsa-miR-612 hsa-miR-2277-3p hsa-miR-10a-3p
hsa-miR-543 hsa-miR-340-3p hsa-miR-195-3p hsa-miR-493-3p hsa-miR-10b-3p hsa-miR-16-2-3p hsa-miR-196b-3p hsa-miR-338-3p hsa-miR-144-3p hsa-miR-101-3p hsa-miR-548m hsa-miR-3143 hsa-miR-670-3p hsa-miR-124-3p
